Organism: Homo sapiens
Source: DisGeNET, all sources
Class: Disease or Syndrome

Score 0.3 or more (1):
SPTA1

Score 0.1 to 0.3 (2):
- SPTB (spectrin beta, erythrocytic)
- ALPL (alkaline phosphatase, biomineralization associated)

Score below 0.1, mostly text-mined (44):
ALPP, ATHS, SLPI, CCL27, ATRNL1, PDLIM3, NAT10, ASRGL1, SCN4A, CACNA1S, COL1A1, COL1A2, KRAS, APC, BRAF, CDKN2A, CDX2, DMD, EGFR, EPB41, GATA4, HES1, MLH1, PRDX1, ENPP1,
PLP1, PRRX1, MAPK3, PTHLH, SFRP1, SOX9, TLR2, BEST1, TUBGCP3, SYNE1, PANX1, PRDX5, SOST, OTUD4, PDXP, SOX17, SCGB3A1, H19, IH

Disease: Hereditary pyropoikilocytosis
UMLS: C0520739
